Plasma cell, Skin
Homo sapiens, CellMarker 2.0

Cell Ontology: CL:0000786
Papers: Second-Strand Synthesis-Based Massively Parallel scRNA-Seq Reveals Cellular States and Molecular Features of Human Inflammatory Skin Pathologies. Immunity 2020 (PMID 33053333) | Single-cell immunophenotyping of the skin lesion erythema migrans identifies IgM memory B cells. JCI insight 2021 (PMID 34061047) | Single cell transcriptomic landscape of diabetic foot ulcers. Nature communications 2022 (PMID 35013299)
Tissue: Skin
Condition: normal

Marker genes (3):
- PRDM1 (PR/SET domain 1): experiment (PMID 34061047)
- MZB1 (marginal zone B and B1 cell specific protein): experiment (PMID 35013299)
- IGHG1 (immunoglobulin heavy constant gamma 1 (G1m marker)): experiment (PMID 33053333)
